GO term: production of molecular mediator involved in inflammatory response
Species: Rattus norvegicus
Database: Gene Ontology annotations
Description: The synthesis or release of any molecular mediator of the inflammatory response following an inflammatory stimulus, resulting in an increase in its intracellular or extracellular levels.
Identifier: GO:0002532
Parent terms: is a multicellular organismal process; part of inflammatory response
Child terms with annotated genes: histamine production involved in inflammatory response (7); serotonin production involved in inflammatory response (5); respiratory burst involved in inflammatory response (2); nitric oxide production involved in inflammatory response (2); arachidonate metabolite production involved in inflammatory response (5)
Aspect: biological process
Evidence codes: IEA electronic annotation; ISO sequence orthology; ISS sequence or structural similarity

Genes annotated directly (7):
- Cd83 (CD83 molecule): involved in, ISO
- Pla2g3 (phospholipase A2, group III): acts upstream of or within, ISO
- Pbxip1 (PBX homeobox interacting protein 1): acts upstream of or within, ISO
- Adam17 (ADAM metallopeptidase domain 17): involved in, ISO
- Pla2g10 (phospholipase A2, group X): acts upstream of or within, ISO
- Chia (chitinase, acidic): involved in, ISS; ISO
- Il4r (interleukin 4 receptor): involved in, IEA

Further genes annotated to more specific terms (20):
Adora3, Alox5, Alox5ap, Btk, Camp, Cd300a, Ephx2, Fads2, Fcer1g, Lipa, Lyn, P2rx1, Prdx2, Rab44, Slc18a2, Slc7a2, Snap23, Syk, Tlr4, Ywhaz
